Organism: Homo sapiens
Source: ChEA3 tissue library, ovary
Content: genes co-expressed with the factor in samples of this tissue

Co-expressed genes (300):
ZFP90, RP11-325E14.2, THEM5, ADAM5, RPS12P28, ATF4P1, ATF4P2, CTC-260E6.12, RP11-477L16.2, C16orf90, RPL7P42, PAICSP4, RP11-375N9.2, RPL23AP52, RP11-419C19.3, AC097721.1, HMGB4, RP5-916O11.3, ZNF579, ZNF428, KRT18P61, PAX1, SDHCP2, SP7, ANP32BP3,
RP11-603J24.7, TMED10P1, TULP1, RP11-178C3.6, RNASE7, CAAP1, PHOX2B, RP11-428O23.1, HSPD1P6, RP11-81B10.2, RPL18AP16, RP11-11M20.2, RP11-367E12.4, RP11-281O15.2, UBE2L5, SPATA46, OR1AA1P, AC107982.4, CTD-2647E9.1, ATP5MC2P4, RP11-403F21.4, RP11-805F19.4, HNRNPRP1, VDAC1P2, RP5-1166A24.1,
RP11-552F3.12, OR2D3, C22orf46P, HSFY1, SMPX, PCDHB10, RP11-747H12.5, RP11-69M1.4, RP11-9E13.4, RP11-1275J23.3, ZMYND12, FXNP2, ZNF883, CTD-2207O23.12, P2RY14, RPS3P7, RP5-1092L12.2, RPL6P25, GTF2IP1, VIT, SRRM1P3, MAML1, SIGLEC16, RP13-93L13.2, RNF148,
ANXA2P2, IGHV3-42, SGF29, EPM2A, AP000687.1, CTD-2179L22.1, SERBP1P3, RP11-235P11.1, RP11-526D8.11, RP11-12A20.10, RP11-462D18.2, UHRF2P1, BMI1, CBX3P9, ZNF492, SOCS5P4, CPNE9, RP11-117N2.2, PCDH12, HAUS6P3, RP11-114H24.4, FAM204BP, RP11-438J1.1, ACTL6B, GPR63,
RP11-846F4.6, KRT8P33, RP11-49I11.2, ABC13-47656900H15.1, INPP5K, PIK3IP1, ALDH1L2, PRSS35, ING2, RPS3AP35, RP11-571F15.2, CHGB, VSIG10L, SYN1, AP3S2, OR1J1, ZNF585A, IGHV5-78, RP11-510I6.2, HPGDS, ST13P3, SETBP1, RP11-492I2.1, RPL29P33, TMEM106A,
SENP2, SH3GL1P2, RP11-159H10.1, BCLAF1, AACS, RPL23AP30, ESYT3, OR51R1P, ITGA10, TEN1-CDK3, PYROXD2, RGR, RP11-142C4.5, RPS2P32, GP1BB, SPDYA, JARID2, NAT10, SMIM21, GPATCH2L, TFAP2E, CYP2T1P, LL0XNC01-131B10.2, RP11-489M13.1, RAB42,
DTX3, SH3PXD2A, LL0XNC01-116E7.1, ABCB10P3, KRT8P2, UVRAG, RORB, GAB2, RP11-460G11.2, CTD-2501B8.1, RP13-130D24.1, HMGB2P1, TAFA5, KRT8P32, RABGAP1, PRDX3P1, NFKBID, RP4-539M6.19, EIF4A1P7, ALPK1, RP3-337H4.6, SLC25A28, AC110299.5, CHMP7, IGHV3OR16-15,
RP4-718P11.1, HS3ST1, PCBP3, DYNLL2, TIAL1, RP11-290L1.4, C21orf58, RP11-57B24.1, TIPE3, AC073135.8, CICP6, SHLD1, LYG1, CIC, PRND, KRT18P24, CTD-2014B16.1, FAM90A20, GS1-114I9.3, GM2A, MYLKP1, RBM15B, MT1A, RP11-465N4.2, TRMT11,
RSL24D1P1, NRBF2P5, TFCP2, FSTL4, MS4A10, FAM168A, FOSL2, ZBTB35, CTD-2270N23.1, CIRBP, LURAP1, RP11-264F23.1, RPS3AP33, ZCCHC24, R3HCC1, TFDP2, MSH6, OPRK1, CTLA4, RAB21, RP11-29H23.5, TBC1D25, ZP3, RP11-195E2.1, USP19,
PYCR2, ARL10, KIF9, RP11-435F17.3, AC016894.1, DAQB-331I12.15, SLC36A4, PHF13, RP3-382I10.3, RAP1BP1, MED15P9, POLR3D, HSP90AA5P, MARK3, KIAA1958, HMGN2P15, NBPF2P, ODAPH, RP11-430L17.1, CCBE1, MNX1, CACNG5, CABP7, CMKLR1, RUNX1T1,
SYT17, PCDH11Y, KHNYN, IFT27, VGLL4, MYOG, PRRG4, NAPEPLD, PRSS27, EMSY, AKAP5, ZNF76, GPATCH8, CD40LG, CTD-2116N17.1, VCF1, CERT1, DHX34, DIRAS1, EML1, RTL6, MTMR14, UBE2SP1, ECE1, ADAMTS7P1,
CTC-329H14.1, SCD5, RP11-561C5.4, RASL11B, RP1-142O9.2, RP11-781E19.1, MTND4LP30, AMOTL1, PLEKHG2, PKP1, SH3PXD2B, RPL23AP82, XBP1, RP4-714D9.4, FAM135B, HMGCR, DCAF16, KIAA0408, ZNF239, GPAT4, ATL1, GLYR1, MTND6P4, TENT4B, KPNA6

Transcription factor: CSRNP2 (cysteine and serine rich nuclear protein 2)
